# Hist2h2be

Organism: Mus musculus
Source: miEAA, miRTarBase mature

microRNAs (3):
mmu-miR-694 mmu-miR-208a-5p mmu-miR-203-3p
